Organism: Macaca mulatta
Source: Gene Ontology annotations
Aspect: biological process
Evidence codes: IEA electronic annotation

Genes annotated directly: involved in, IEA (49):
CHRNA2, CHRNA3, GRIK4, GABRA3, RGS7, LOC719678, GRIK3, CHRNG, GRIN3A, GABRA6, RGS7BP, CHRNE, GRIK1, GABRG2, CHRND, GABRA4, ANO6, GABRA2, GRID2, CHRNA4, HCN1, CHRNA10, GABRG3, KCNT1, CHRNA1,
GABRE, CHRNA6, GABRA5, KCND2, GRIA4, CHRNA5, GRM5, CHRNB3, GRIN3B, GRIK2, GRM1, NOS1, CHRNA7, CHRNB4, GRIK5, CHRNB2, GRID1, GABRA1, GRIA2, GABRG1, CHRM1, CHRNB1, GRIA3, CHRNA9

Further genes annotated to more specific terms (23):
- BEGAIN (brain enriched guanylate kinase associated)
- GABRB3 (gamma-aminobutyric acid type A receptor subunit beta3)
- GLRA1 (glycine receptor alpha 1)
- GLRA2 (glycine receptor alpha 2)
- GLRA3 (glycine receptor alpha 3)
- GLRA4 (glycine receptor alpha 4)
- GLRB (glycine receptor beta)
- GRIN2A (glutamate ionotropic receptor NMDA type subunit 2A)
- GRIN2B (glutamate ionotropic receptor NMDA type subunit 2B)
- GRIN2C (glutamate ionotropic receptor NMDA type subunit 2C)
- GRIN2D (glutamate ionotropic receptor NMDA type subunit 2D)
- INSYN1 (inhibitory synaptic factor 1)
- INSYN2A (inhibitory synaptic factor 2A)
- LRRK2 (leucine rich repeat kinase 2)
- MPP2 (MAGUK p55 scaffold protein 2)
- NPAS4 (neuronal PAS domain protein 4)
- P2RX1 (purinergic receptor P2X 1)
- P2RX2 (purinergic receptor P2X 2)
- P2RX3 (purinergic receptor P2X 3)
- P2RX4 (purinergic receptor P2X 4)
- P2RX5 (purinergic receptor P2X 5)
- P2RX6 (purinergic receptor P2X 6)
- P2RX7 (purinergic receptor P2X 7)

GO term: regulation of postsynaptic membrane potential
Any process that modulates the potential difference across a post-synaptic membrane.
Identifier: GO:0060078
Synonyms: regulation of post-synaptic membrane potential
Parent terms: is a regulation of membrane potential
Child terms with annotated genes: excitatory postsynaptic potential (37); inhibitory postsynaptic potential (3)
